# von Willebrand Disease, Type 2B

Organism: Homo sapiens
Source: DisGeNET, all sources
Class: Disease or Syndrome

Score 0.3 or more (1):
VWF

Score below 0.1, mostly text-mined (7):
- GP1BA (glycoprotein Ib platelet subunit alpha)
- COX8A (cytochrome c oxidase subunit 8A)
- PRB2 (proline rich protein BstNI subfamily 2)
- F8 (coagulation factor VIII)
- ADAMTS13 (ADAM metallopeptidase with thrombospondin type 1 motif 13)
- MPL (MPL proto-oncogene, thrombopoietin receptor)
- PDLIM5 (PDZ and LIM domain 5)

UMLS: C1282971
